giant platelets
Homo sapiens, Harmonizome dataset HPO Gene-Disease Associations

Giant platelets are larger than 7 micrometers and usually 10 to 20 micrometers. The term giant platelet is used when the platelet is larger than the size of the average red cell in the field. (Description adapted from College of American Pathologists, Hematology Manual, 1998). (Human Phenotype Ontology, HP_0001902)

Link: http://compbio.charite.de/hpoweb/showterm?id=HP:0001902
Set type: phenotype
Association: gene-phenotype associations by mapping disease genes to disease phenotypes
Measurement: association by data aggregation

Genes (7):
- ABCG5 (ATP binding cassette subfamily G member 5)
- ABCG8 (ATP binding cassette subfamily G member 8)
- CD36 (CD36 molecule (CD36 blood group))
- ITGA2B (integrin subunit alpha 2b)
- ITGB3 (integrin subunit beta 3)
- LBR (lamin B receptor)
- MYH9 (myosin heavy chain 9)
